Gene set: phosphoprotein
Organism: Homo sapiens
Source: Harmonizome dataset GeneRIF Biological Term Annotations
Set type: biological term
Association: gene-biological term associations from literature-supported statements describing functions of genes
Measurement: association by literature curation

Genes (62):
- PEA15 (proliferation and apoptosis adaptor protein 15)
- RHOA (ras homolog family member A)
- EZR (ezrin)
- ARHGEF7 (Rho guanine nucleotide exchange factor 7)
- IFI30 (IFI30 lysosomal thiol reductase)
- CCNA2 (cyclin A2)
- STIP1 (stress induced phosphoprotein 1)
- PODXL (podocalyxin like)
- PPP1R14B (protein phosphatase 1 regulatory inhibitor subunit 14B)
- PRDX1 (peroxiredoxin 1)
- IGF2 (insulin like growth factor 2)
- SPP1 (secreted phosphoprotein 1)
- CSNK2A1 (casein kinase 2 alpha 1)
- PCSK9 (proprotein convertase subtilisin/kexin type 9)
- POMGNT1 (protein O-linked mannose N-acetylglucosaminyltransferase 1 (beta 1,2-))
- RALBP1 (ralA binding protein 1)
- P2RY12 (purinergic receptor P2Y12)
- NHERF1 (NHERF family PDZ scaffold protein 1)
- CDCP1 (CUB domain containing protein 1)
- DUSP10 (dual specificity phosphatase 10)
- CYP7A1 (cytochrome P450 family 7 subfamily A member 1)
- SPAG5 (sperm associated antigen 5)
- RAC1 (Rac family small GTPase 1)
- MMP9 (matrix metallopeptidase 9)
- TP63 (tumor protein p63)
- IRF3 (interferon regulatory factor 3)
- ATN1 (atrophin 1)
- STAT1 (signal transducer and activator of transcription 1)
- ATP2C2 (ATPase secretory pathway Ca2+ transporting 2)
- CHAMP1 (chromosome alignment maintaining phosphoprotein 1)
- CCNY (cyclin Y)
- PRKG1 (protein kinase cGMP-dependent 1)
- DUSP16 (dual specificity phosphatase 16)
- VASP (vasodilator stimulated phosphoprotein)
- PLPP1 (phospholipid phosphatase 1)
- FGF23 (fibroblast growth factor 23)
- FOXO1 (forkhead box O1)
- MYC (MYC proto-oncogene, bHLH transcription factor)
- NPM1 (nucleophosmin 1)
- PTTG1IP (PTTG1 interacting protein)
- SMPD3 (sphingomyelin phosphodiesterase 3)
- SPP2 (secreted phosphoprotein 2)
- IRAK1 (interleukin 1 receptor associated kinase 1)
- SHCBP1 (SHC binding and spindle associated 1)
- CD4 (CD4 molecule)
- PTK2 (protein tyrosine kinase 2)
- PTEN (phosphatase and tensin homolog)
- GZMM (granzyme M)
- ITGAL (integrin subunit alpha L)
- CD163 (CD163 molecule)
- MYBPC1 (myosin binding protein C1)
- IRF7 (interferon regulatory factor 7)
- BNIP3 (BCL2 interacting protein 3)
- GOLPH3 (golgi phosphoprotein 3)
- BARD1 (BRCA1 associated RING domain 1)
- CYP17A1 (cytochrome P450 family 17 subfamily A member 1)
- FBLIM1 (filamin binding LIM protein 1)
- TP53 (tumor protein p53)
- LRP2 (LDL receptor related protein 2)
- CDK14 (cyclin dependent kinase 14)
- SLC5A5 (solute carrier family 5 member 5)
- RB1 (RB transcriptional corepressor 1)
